microRNA set: Blood Cells
Species: Mus musculus
Database: miEAA, miRWalk Organs mature

microRNAs (1):
- mmu-miR-125b-5p
